Organism: Caenorhabditis elegans
Source: Alliance of Genome Resources disease annotations
Evidence codes: IEA electronic annotation

Associated genes (1):
- dnj-15 (J domain-containing protein): implicated via orthology, IEA based on HSCB (Hsa)

Disease: sideroblastic anemia 5
A sideroblastic anemia that is characterized by abnormal iron accumulation in the mitochondria or erythroid cells that has material basis in compound heterozygous mutation in the HSCB gene on chromosome 22q12.
Identifier: DOID:0061007
Synonyms: SIDBA5
Parent terms: is a autosomal recessive disease; is a sideroblastic anemia
